# Decreased circulating C1-esterase inhibitor concentration

Organism: Homo sapiens
Source: Human Phenotype Ontology gene annotations

Decreased concentration of C1-esterase inhibitor (C1INH) in the blood circulation.

Genes with this phenotype in their diseases (1):
- SERPING1 (serpin family G member 1): hereditary angioedema with C1Inh deficiency (OMIM:106100)

Identifier: HP:0034204
Parent terms: is a Abnormality of complement system
